Organism: Mus musculus
Source: Gene Ontology annotations
Aspect: biological process
Further genes annotated only to more specific terms: 1163
Evidence codes: IEA electronic annotation; IMP mutant phenotype; ISO sequence orthology

Genes annotated directly (5):
- Chrm1 (cholinergic receptor, muscarinic 1, CNS): acts upstream of or within, IMP PMID:11752469 | involved in, IEA
- Fbxo7 (F-box protein 7): involved in, IEA; ISO
- Lrrk2 (leucine-rich repeat kinase 2): involved in, IEA; ISO
- Snca (synuclein, alpha): acts upstream of or within, IMP PMID:10707987
- Tshr (thyroid stimulating hormone receptor): acts upstream of or within, IMP PMID:11530227

Genes annotated directly: involved in, IEA (4):
- Chrm4 (cholinergic receptor, muscarinic 4)
- Htr1d (5-hydroxytryptamine (serotonin) receptor 1D)
- Plxna1 (plexin A1)
- Plxna2 (plexin A2)

GO term: regulation of locomotion
Any process that modulates the frequency, rate or extent of locomotion of a cell or organism.
Identifier: GO:0040012
Parent terms: is a regulation of biological process
Regulates: regulates locomotion
Child terms with annotated genes: negative regulation of locomotion (367); positive regulation of locomotion (674); regulation of chemotaxis (226); regulation of locomotion involved in locomotory behavior (12); regulation of cell motility (1120)
